Gene list: chloride channel complex (GO:0034707)
Species: Caenorhabditis elegans
Database: WormEnrichr library Coexpression Predicted GO Cellular Component 2018
Set type: genes predicted for the term from their co-expression with genes already linked to it

Genes (144):
ZK507.3 ttbk-8.1 glna-2 C49C8.1 glna-1 ttbk-2.1 tank-1 B0524.2 ZK354.2 saeg-1 alg-3 C14A4.13 C28A5.6 aman-3 ptp-5.1 klf-1 cyc-2.2 spe-41 paf-1 F25F2.1 Y70G10A.3 best-6 T09B4.7 tre-3 C06A8.6
ttbk-2.2 elo-7 C14C10.1 fer-1 R13H9.6 ZK666.8 sma-10 C05C12.1 F35C11.3 hmit-1.3 C26B9.5 ZK354.6 sulp-7 bar-1 T15B12.2 ant-1.4 sir-2.2 cpz-2 B0207.7 his-70 msd-2 spe-9 T11F8.4 Y69F12A.1 gskl-2
sulp-2 C08F8.6 F59A6.4 sulp-6 Y44A6D.5 kin-16 K11C4.1 W02B12.12 F33D11.7 spch-2 ZC581.2 gsp-3 T19D12.5 C27D8.1 ncr-1 pck-3 fut-1 tsp-18 F41G3.5 T05A7.6 C28F5.4 glo-4 C27D6.11 B0218.5 smz-1
gsp-4 T05F1.8 ceh-18 F38E1.3 adah-1 W06F12.3 mans-2 fog-3 M7.7 Y106G6E.1 F32B4.2 F36H12.9 Y38H8A.4 cpb-2 msd-4 gpa-12 C09B9.85 K07A3.3 F26A1.3 best-11 F53C3.1 best-12 C02G6.2 alg-4 C10G11.8
fbxl-1 acdh-8 tag-344 C50F4.10 K06H7.8 cdc-25.4 gcy-12 spe-4 T05C12.1 R07E3.1 frk-1 M05D6.1 obr-2 avr-15 ZK970.8 ttbk-8.2 C09D4.3 H05L14.1 C04E12.4 clh-1 D2024.1 gldc-1 spch-1 tag-191 prdh-1
itr-1 R09F10.1 K09E4.1 D2045.5 klp-17 tsp-19 C55B7.10 F21F3.2 acdh-4 R10D12.10 sta-2 C34B2.3 smz-2 msd-1 spe-55 twk-37 F23C8.8 C33F10.12 eppl-1
